# adhesion of symbiont to host

Organism: Bos taurus
Source: Gene Ontology annotations
Aspect: biological process
Evidence codes: IEA electronic annotation

The attachment of a symbiont to its host via either adhesion molecules, general stickiness, or other mechanisms. The host is defined as the larger of the organisms involved in a symbiotic interaction.

Genes annotated directly (2):
- NECTIN2 (nectin cell adhesion molecule 2): involved in, IEA
- SCARB1 (scavenger receptor class B member 1): involved in, IEA

Identifier: GO:0044406
Synonyms: adhesion to other organism involved in symbiotic interaction
Parent terms: is a biological process involved in interaction with host
Child terms with annotated genes: adhesion of symbiont to host cell (1)
